# xanthinuria

Organism: Mus musculus
Source: Alliance of Genome Resources disease annotations
Evidence codes: IEA electronic annotation

A purine-pyrimidine metabolic disorder characterized by deficiency of xanthine oxidase, resulting in excretion of large amounts of xanthine in the urine and the formation of xanthine stones.

Associated genes (5):
- Aox1 (aldehyde oxidase 1): implicated via orthology, IEA based on ry (Dme)
- Aox3 (aldehyde oxidase 3): implicated via orthology, IEA based on ry (Dme)
- Aox4 (aldehyde oxidase 4): implicated via orthology, IEA based on ry (Dme)
- Xdh (xanthine dehydrogenase): implicated via orthology, IEA based on ry (Dme)
- Aox2 (aldehyde oxidase 2): implicated via orthology, IEA based on ry (Dme)

Further genes annotated to more specific terms (1):
Mocos

Identifier: DOID:0060236
Synonyms: classic xanthinuria; deficiency of xanthine oxidase; hereditary xanthinuria; xanthine dehydrogenase deficiency; xanthine oxidase deficiency; XDH deficiency
Parent terms: is a autosomal recessive disease; is a purine-pyrimidine metabolic disorder
Child terms with annotated genes: xanthinuria type I (1); xanthinuria type II (1)
